Transcription factor: SOX17 (SRY-box transcription factor 17)
Species: Homo sapiens
Database: ChEA3 tissue library, liver
Content: genes co-expressed with the factor in samples of this tissue

Co-expressed genes (300):
SFTA2, KRT18P42, AQP5, RP1-128O3.6, FUT3, CAPN9, KRT8P25, CTA-242H14.1, ACTG1P12, KLK13, UPK1B, KRT18P39, ST6GALNAC1, FGF19, MYL6P5, ARL14, RAC1P2, VSIG2, TMEM256-PLSCR3, SMIM22, DHRS9, TMSB4XP4, KLK11, SPRR3, FAM3D,
VSIG1, B3GNT7, KRT8P17, MYL12AP1, RP11-251G23.2, RP11-516A11.1, KRT8P45, SLC52A3, KRT8P3, TM4SF4, CEACAMP5, PRSS3, KRT18P16, KRT18P14, C12orf75, ACTG1P11, ACTG1P2, RPL17P44, PSMD10P2, BIK, GSTP1, RAB11AP1, KRT18P32, KRT8P1, KRT18P10,
KRT8P11, TUBB8P9, ANXA2P1, BPIFB1, PDE4C, GAPDHP69, TUBB8P10, KRT8P44, KRT18P54, RP11-395P16.1, KRT8P50, GAPDHP66, TUBB8P3, KRT8P48, CEACAM6, KRT8P32, RNASET2, KRT8P23, CEACAMP1, VILL, KRT18P13, KRT8P43, ACTG1P1, RPS3P6, RP4-539M6.19,
TRIM29, KRT18P23, KRT8P9, RP11-77K12.7, TSPAN1, KRT8P14, EGLN3, GAPDHP37, OTOP3, MYL12B, YWHAZP6, GAPDHP24, KRT8P22, LA16C-3G11.7, RAC1P5, KRT18P38, KRT18P36, KRT18P26, KRT8P31, KRT8P18, KRT8P35, ACTG1P19, KRT18P3, KRT8P37, CCDC74BP1,
PGK1P2, TSPO, KRT3, RP11-157L10.1, ISG20, GAPDHP19, RP1-20N18.4, KRT19P1, GUCA2A, ATP5F1EP2, ANXA2P3, RP11-514P8.7, OSTF1P1, ST3GAL4, KRT18P17, P2RY2, ACTBP11, SYT8, KRT18P2, CYSTM1, KRT18P28, RPL24P2, TUBB2BP1, KRT8P20, TCN2,
RAC1P4, AC011513.3, ANXA10, TUBB1P1, CTC-512J14.7, CEACAM3, RP11-466F5.9, LCN2, KRT18P40, PRDX2P2, PSMD10, RP11-240B13.2, ERLN, KRT18P46, SDCBP2, RPL23AP71, CTD-2410N18.1, CDH3, AC090453.1, ACTBP2, KRT18P52, TFF2, RPL5P34, KRT8P33, HSPA8P7,
RPS3AP33, RPL39L, GAPDHP21, KRT8P7, LDHAP1, CEACAM18, KRT8P39, COXFA4L3, SULT1C3, DEPDC1B, PPP1R36, AP000343.1, CLMB, WNT7A, KRT8P36, KRT8P49, GAPDHP68, ACTG1P20, KRT18P18, IL20RA, KRT8P5, GAPDHP1, PTK6, KRT18P64, RPL30P4,
KRT8P24, DUTP8, CFL1P2, HLA-H, AC068044.1, GAPDHP44, KRT18P20, RPL5P8, SHC1P2, KRT8P15, RPL21P107, PGAM1P1, WTAPP1, GAPDHP32, CDC42EP2, FA2H, RPSAP4, SLC10A2, KRT8P47, AIPL1, PPIAP6, MTFP1, RPL5P31, APLP1, TXNDC17,
HYAL2, GAPDHP60, MAP1LC3B2, PSMA3P1, CIMIP2A, KRT18P27, MMP28, TUBB4AP1, RP11-288E14.2, MYL6, ARMC10P1, RPS2P2, TTC22, ATF4P1, ATF4P2, CTD-2140B24.4, CEACAMP4, PGAP4, GALNT14, RPL13AP20, KRT18P8, CTD-2501B8.5, ELOVL1, KRT8P21, PI3,
CNN2P4, GNG10, RPL29P28, RP11-515E23.1, HLA-P, KRT18P66, AC016739.2, RPS2P32, PGAM4, TUBBP2, GAPDHP72, GJB4, ARPC3, ABBA01000934.1, PKMP4, KRT19P2, RP11-665C16.9, CHST4, RP11-297L17.6, UBBP1, PPIAP33, EIF4A2P3, TMEM45B, HLA-J, TUBB8P7,
KRT18P58, SRD5A3, CEACAM8, MYL12BP1, ACTBP9, KRT18P37, TNFRSF11A, RP11-706O15.8, CALB1, KRT8P10, ACTG1P15, KRT8P8, SMAGP, GAPDHP2, HLA-G, CCDC33, AL360294.1, ACTG1P9, UBBP4, CD24, SCGB3A2, PSCA, FAM177B, RPL36AP39, NPM1P51,
GAPDHP67, RP11-196I18.3, KRT18, RP11-40H20.5, MST1R, RPL23AP19, DUOXA2, RPL36A-HNRNPH2, GS1-257G1.1, ANXA3, SERPINB6, PHLDA2, ILDR1, KRT18P25, MMP1, RP4-562J12.1, KRT19P3, EFNB1, TACSTD2, BTF3P4, TGM5, KRT18P12, ADORA2B, RASSF7, ANXA2
